Organism: Bos taurus
Source: Gene Ontology annotations
Aspect: biological process
Evidence codes: IBA biological aspect of ancestor; IEA electronic annotation; ISS sequence or structural similarity

Genes annotated directly (5):
- CDK5 (cyclin dependent kinase 5): involved in, ISS
- ITGB4 (integrin subunit beta 4): involved in, IEA; IBA
- EMP2 (epithelial membrane protein 2): involved in, ISS
- FGG (fibrinogen gamma chain): involved in, IEA; IBA
- CD63 (CD63 molecule): involved in, ISS

Genes annotated directly: involved in, IEA (21):
TECTA ITGB7 L1CAM LIMS1 ADAMTS12 SNED1 MUC4 EMILIN1 HOXD3 ITGAM RAC1 MKLN1 NID1 PLAUR ZYX EPDR1 ITGA8 NID2 SVEP1 MADCAM1 ITGA6

Genes annotated directly: involved in, IBA (26):
LOC101904063, FGB, CD96, FREM2, OTOA, TNN, FERMT3, FRAS1, ITGA5, ITGB1, ITGB6, ITGBL1, ITGA2, ITGB2, STRC, ITGAV, ILK, ITGB5, ITGA3, FREM1, ITGA9, ITGB3, FN1, ITGAE, ITGA7,
ITGAD

Genes annotated directly: involved in, IBA; IEA (6):
HPSE, ITGA1, ITGA10, ITGA11, ITGA4, ITGAL

Complexes and other annotated entities (1):
- Tenascin-X complex: involved in, IEA

Further genes annotated to more specific terms (13):
- ACTN2 (actinin alpha 2)
- ACTN3 (actinin alpha 3)
- CORO2B (coronin 2B)
- DDR1 (discoidin domain receptor tyrosine kinase 1)
- PEAK1 (pseudopodium enriched atypical kinase 1)
- PIP5K1A (phosphatidylinositol-4-phosphate 5-kinase type 1 alpha)
- RHOD (ras homolog family member D)
- SRC (SRC proto-oncogene, non-receptor tyrosine kinase)
- TAOK2 (TAO kinase 2)
- THSD1 (thrombospondin type 1 domain containing 1)
- TSPAN11 (tetraspanin 11)
- VWA2 (von Willebrand factor A domain containing 2)
- WHAMM (WASP homolog associated with actin, golgi membranes and microtubules)

GO term: cell-matrix adhesion
The binding of a cell to the extracellular matrix via adhesion molecules.
Identifier: GO:0007160
Parent terms: is a cell-substrate adhesion
Child terms with annotated genes: cell-matrix adhesion involved in ameboidal cell migration (2); calcium-independent cell-matrix adhesion (1); focal adhesion assembly (11); smooth muscle cell-matrix adhesion (1)
